Organism: Mus musculus
Source: MSigDB 2026.2.Mm, Mammalian Phenotype Ontology

Members (86):
- Aff3 (AF4/FMR2 family, member 3)
- Akap9 (A kinase anchor protein 9)
- Alx4 (aristaless-like homeobox 4)
- Arid4a (AT-rich interaction domain 4A)
- Arl8b (ADP-ribosylation factor-like 8B)
- Arsb (arylsulfatase B)
- Atp7a (ATPase, copper transporting, alpha polypeptide)
- Bbs9 (Bardet-Biedl syndrome 9)
- Bmper (BMP-binding endothelial regulator)
- C1rl (complement component 1, r subcomponent-like)
- Calcoco2 (calcium binding and coiled-coil domain 2)
- Cant1 (calcium activated nucleotidase 1)
- Cd300lg (CD300 molecule like family member G)
- Chst11 (carbohydrate sulfotransferase 11)
- Chst12 (carbohydrate sulfotransferase 12)
- Col10a1 (collagen, type X, alpha 1)
- Col1a1 (collagen, type I, alpha 1)
- Col2a1 (collagen, type II, alpha 1)
- Col9a2 (collagen, type IX, alpha 2)
- Comp (cartilage oligomeric matrix protein)
- Cpap (centrosome assembly and centriole elongation protein)
- Cyp27b1 (cytochrome P450, family 27, subfamily b, polypeptide 1)
- Dact1 (dishevelled-binding antagonist of beta-catenin 1)
- Dgcr2 (DiGeorge syndrome critical region gene 2)
- Dnajc15 (DnaJ heat shock protein family (Hsp40) member C15)
- Duox2 (dual oxidase 2)
- Eya1 (EYA transcriptional coactivator and phosphatase 1)
- Fbn1 (fibrillin 1)
- Fbn2 (fibrillin 2)
- Fgf10 (fibroblast growth factor 10)
- Fgfr2 (fibroblast growth factor receptor 2)
- Fgfrl1 (fibroblast growth factor receptor-like 1)
- Fign (fidgetin)
- Firrm (FIGNL1 interacting regulator of recombination and mitosis)
- Gli3 (GLI-Kruppel family member GLI3)
- Gsc (goosecoid homeobox)
- Hcar1 (hydrocarboxylic acid receptor 1)
- Hcfc2 (host cell factor C2)
- Hdac2 (histone deacetylase 2)
- Hoxc10 (homeobox C10)
- Hoxd11 (homeobox D11)
- Hspg2 (perlecan (heparan sulfate proteoglycan 2))
- Ifitm5 (interferon induced transmembrane protein 5)
- Ift80 (intraflagellar transport 80)
- Itgb1bp1 (integrin beta 1 binding protein 1)
- Kl (klotho)
- Lepr (leptin receptor)
- Lmx1b (LIM homeobox transcription factor 1 beta)
- Lrrk1 (leucine-rich repeat kinase 1)
- Map3k20 (mitogen-activated protein kinase kinase kinase 20)
- Nek1 (NIMA (never in mitosis gene a)-related expressed kinase 1)
- Npr2 (natriuretic peptide receptor 2)
- Orc3 (origin recognition complex, subunit 3)
- Pappa (pregnancy-associated plasma protein A)
- Pappa2 (pappalysin 2)
- Pbx1 (pre B cell leukemia homeobox 1)
- Pcsk5 (proprotein convertase subtilisin/kexin type 5)
- Pdgfra (platelet derived growth factor receptor, alpha polypeptide)
- Phex (phosphate regulating endopeptidase homolog, X-linked)
- Pitx1 (paired-like homeodomain transcription factor 1)
- Pole4 (polymerase (DNA-directed), epsilon 4 (p12 subunit))
- Psph (phosphoserine phosphatase)
- Rln1 (relaxin 1)
- Rnaseh2c (ribonuclease H2, subunit C)
- Runx2 (runt related transcription factor 2)
- Scnn1b (sodium channel, nonvoltage-gated 1 beta)
- Scyl1 (SCY1-like 1 (S. cerevisiae))
- Sh3pxd2b (SH3 and PX domains 2B)
- Sik3 (SIK family kinase 3)
- Sirt1 (sirtuin 1)
- Slc35d1 (solute carrier family 35 (UDP-glucuronic acid/UDP-N-acetylgalactosamine dual transporter), member D1)
- Smoc1 (SPARC related modular calcium binding 1)
- Smpd3 (sphingomyelin phosphodiesterase 3, neutral)
- Sox9 (SRY (sex determining region Y)-box 9)
- T (brachyury, T-box transcription factor T)
- Tbx3 (T-box 3)
- Tbx4 (T-box 4)
- Tent5a (terminal nucleotidyltransferase 5A)
- Tg (thyroglobulin)
- Tnfsf11 (tumor necrosis factor (ligand) superfamily, member 11)
- Tnik (TRAF2 and NCK interacting kinase)
- Trim17 (tripartite motif-containing 17)
- Trp63 (transformation related protein 63)
- Ttc28 (tetratricopeptide repeat domain 28)
- Twist1 (twist basic helix-loop-helix transcription factor 1)
- Ube2g1 (ubiquitin-conjugating enzyme E2G 1)

Gene list: MP_ABNORMAL_PELVIC_GIRDLE_BONE_MORPHOLOGY
any structural anomaly of the bones of the pelvis by which the limbs attach to the axial skeleton
Exact source: MP:0004509
